microRNA set: GO0007219 notch signaling pathway
Species: Homo sapiens
Database: miEAA, miRWalk GO mature

microRNAs (178):
hsa-let-7a-5p, hsa-let-7b-5p, hsa-let-7c, hsa-let-7c-5p, hsa-let-7d-5p, hsa-let-7e-5p, hsa-let-7f-5p, hsa-let-7g-5p, hsa-miR-1-3p, hsa-miR-100-5p, hsa-miR-101-3p, hsa-miR-103a-3p, hsa-miR-106a-5p, hsa-miR-106b-3p, hsa-miR-106b-5p, hsa-miR-107, hsa-miR-10a-5p, hsa-miR-10b-5p, hsa-miR-122-5p, hsa-miR-1229-3p, hsa-miR-1236-3p, hsa-miR-124-3p, hsa-miR-125b-5p, hsa-miR-1260b, hsa-miR-128-3p,
hsa-miR-1287-5p, hsa-miR-129-5p, hsa-miR-1301-3p, hsa-miR-130a-3p, hsa-miR-130b-3p, hsa-miR-130b-5p, hsa-miR-132-3p, hsa-miR-135a-5p, hsa-miR-138-5p, hsa-miR-140-5p, hsa-miR-141-3p, hsa-miR-142-3p, hsa-miR-144-3p, hsa-miR-145-5p, hsa-miR-146b-5p, hsa-miR-148a-3p, hsa-miR-148b-3p, hsa-miR-148b-5p, hsa-miR-149-5p, hsa-miR-150-5p, hsa-miR-151a-5p, hsa-miR-155-5p, hsa-miR-15a-5p, hsa-miR-15b-5p, hsa-miR-16-5p,
hsa-miR-17-3p, hsa-miR-17-5p, hsa-miR-181a-5p, hsa-miR-181b-5p, hsa-miR-181c-5p, hsa-miR-181d-5p, hsa-miR-182-5p, hsa-miR-183-5p, hsa-miR-185-5p, hsa-miR-186-5p, hsa-miR-18a-3p, hsa-miR-18a-5p, hsa-miR-191-5p, hsa-miR-192-5p, hsa-miR-193b-3p, hsa-miR-194-5p, hsa-miR-195-5p, hsa-miR-196a-5p, hsa-miR-196b-5p, hsa-miR-197-3p, hsa-miR-199b-5p, hsa-miR-19a-3p, hsa-miR-19b-3p, hsa-miR-200b-3p, hsa-miR-200c-3p,
hsa-miR-203a-3p, hsa-miR-204-5p, hsa-miR-206, hsa-miR-20a-5p, hsa-miR-20b-5p, hsa-miR-21-5p, hsa-miR-210-3p, hsa-miR-2110, hsa-miR-212-3p, hsa-miR-215-5p, hsa-miR-218-5p, hsa-miR-221-3p, hsa-miR-222-3p, hsa-miR-223-3p, hsa-miR-23a-3p, hsa-miR-23b-3p, hsa-miR-23b-5p, hsa-miR-24-3p, hsa-miR-25-3p, hsa-miR-26a-5p, hsa-miR-26b-5p, hsa-miR-27a-3p, hsa-miR-27b-3p, hsa-miR-296-3p, hsa-miR-29a-3p,
hsa-miR-29c-3p, hsa-miR-302b-3p, hsa-miR-30a-3p, hsa-miR-30a-5p, hsa-miR-30b-5p, hsa-miR-30c-5p, hsa-miR-30d-5p, hsa-miR-31-5p, hsa-miR-32-5p, hsa-miR-320a-3p, hsa-miR-320b, hsa-miR-320c, hsa-miR-324-3p, hsa-miR-324-5p, hsa-miR-326, hsa-miR-328-3p, hsa-miR-330-3p, hsa-miR-330-5p, hsa-miR-331-3p, hsa-miR-335-5p, hsa-miR-339-5p, hsa-miR-33a-5p, hsa-miR-34a-5p, hsa-miR-34b-3p, hsa-miR-34b-5p,
hsa-miR-34c-5p, hsa-miR-361-5p, hsa-miR-3620-3p, hsa-miR-374a-5p, hsa-miR-375-3p, hsa-miR-376a-3p, hsa-miR-378a-3p, hsa-miR-421, hsa-miR-423-3p, hsa-miR-423-5p, hsa-miR-424-5p, hsa-miR-429, hsa-miR-449a, hsa-miR-449b-5p, hsa-miR-449c-5p, hsa-miR-451a, hsa-miR-455-3p, hsa-miR-484, hsa-miR-500a-5p, hsa-miR-503-5p, hsa-miR-505-3p, hsa-miR-519c-3p, hsa-miR-520c-3p, hsa-miR-524-5p, hsa-miR-532-3p,
hsa-miR-545-3p, hsa-miR-548b-3p, hsa-miR-562, hsa-miR-590-3p, hsa-miR-615-3p, hsa-miR-628-3p, hsa-miR-630, hsa-miR-652-3p, hsa-miR-657, hsa-miR-671-5p, hsa-miR-7-5p, hsa-miR-744-5p, hsa-miR-760, hsa-miR-769-3p, hsa-miR-769-5p, hsa-miR-877-3p, hsa-miR-877-5p, hsa-miR-9-5p, hsa-miR-92a-1-5p, hsa-miR-92a-3p, hsa-miR-92b-3p, hsa-miR-93-3p, hsa-miR-93-5p, hsa-miR-935, hsa-miR-940,
hsa-miR-96-5p, hsa-miR-98-5p, hsa-miR-99a-5p
